Organism: Homo sapiens
Source: Harmonizome dataset DISEASES Text-mining Gene-Disease Association Evidence Scores
Set type: disease
Association: gene-disease associations from automated text-mining of biomedical literature
Measurement: association by text-mining

Genes (134):
- SERPINH1 (serpin family H member 1)
- IL6 (interleukin 6)
- CXCL8 (C-X-C motif chemokine ligand 8)
- CRP (C-reactive protein)
- CPVL (carboxypeptidase vitellogenic like)
- IL1B (interleukin 1 beta)
- TNF (tumor necrosis factor)
- TLR4 (toll like receptor 4)
- TLR2 (toll like receptor 2)
- IL1A (interleukin 1 alpha)
- MMP8 (matrix metallopeptidase 8)
- DEFA1B (defensin alpha 1B)
- DEFA1 (defensin alpha 1)
- FN1 (fibronectin 1)
- MMP9 (matrix metallopeptidase 9)
- CXCL10 (C-X-C motif chemokine ligand 10)
- PROM2 (prominin 2)
- SFTPC (surfactant protein C)
- HPGD (15-hydroxyprostaglandin dehydrogenase)
- OXTR (oxytocin receptor)
- CD300A (CD300a molecule)
- ELANE (elastase, neutrophil expressed)
- IPO13 (importin 13)
- CCL8 (C-C motif chemokine ligand 8)
- PGF (placental growth factor)
- S100A12 (S100 calcium binding protein A12)
- CFAP74 (cilia and flagella associated protein 74)
- SLAMF7 (SLAM family member 7)
- LTF (lactotransferrin)
- FOXP3 (forkhead box P3)
- TNFRSF4 (TNF receptor superfamily member 4)
- SLPI (secretory leukocyte peptidase inhibitor)
- FLT1 (fms related receptor tyrosine kinase 1)
- IL10 (interleukin 10)
- MAGEE1 (MAGE family member E1)
- RRS1 (regulator of ribosome synthesis 1)
- PIGR (polymeric immunoglobulin receptor)
- EFNA2 (ephrin A2)
- MPO (myeloperoxidase)
- TLR5 (toll like receptor 5)
- CD4 (CD4 molecule)
- OR10T2 (olfactory receptor family 10 subfamily T member 2)
- DEFB104B (defensin beta 104B)
- AGER (advanced glycosylation end-product specific receptor)
- PTGES3 (prostaglandin E synthase 3)
- CCL2 (C-C motif chemokine ligand 2)
- OR10R2 (olfactory receptor family 10 subfamily R member 2)
- IL1RN (interleukin 1 receptor antagonist)
- OR10K1 (olfactory receptor family 10 subfamily K member 1)
- DEFB103A (defensin beta 103A)
- S100A9 (S100 calcium binding protein A9)
- CLMP (CXADR like cell adhesion molecule)
- FGF10 (fibroblast growth factor 10)
- LDB3 (LIM domain binding 3)
- CRH (corticotropin releasing hormone)
- TREM1 (triggering receptor expressed on myeloid cells 1)
- CXCL9 (C-X-C motif chemokine ligand 9)
- TLR6 (toll like receptor 6)
- SEMA5A (semaphorin 5A)
- PEPD (peptidase D)
- GZMK (granzyme K)
- LBP (lipopolysaccharide binding protein)
- DEFB103B (defensin beta 103B)
- CCL3 (C-C motif chemokine ligand 3)
- S100A8 (S100 calcium binding protein A8)
- CBR1 (carbonyl reductase 1)
- CX3CR1 (C-X3-C motif chemokine receptor 1)
- TLR1 (toll like receptor 1)
- HMGB1 (high mobility group box 1)
- UCN3 (urocortin 3)
- ICAM1 (intercellular adhesion molecule 1)
- KLRG1 (killer cell lectin like receptor G1)
- GGCT (gamma-glutamylcyclotransferase)
- PGLYRP1 (peptidoglycan recognition protein 1)
- PTGS2 (prostaglandin-endoperoxide synthase 2)
- HBD (hemoglobin subunit delta)
- TAS1R1 (taste 1 receptor member 1)
- PLA2G1B (phospholipase A2 group IB)
- AQP9 (aquaporin 9)
- BMP4 (bone morphogenetic protein 4)
- CXCL11 (C-X-C motif chemokine ligand 11)
- NNAT (neuronatin)
- ZFYVE9 (zinc finger FYVE-type containing 9)
- SFTPB (surfactant protein B)
- SAMD11 (sterile alpha motif domain containing 11)
- CD244 (CD244 molecule)
- CD14 (CD14 molecule)
- CASP3 (caspase 3)
- KAT8 (lysine acetyltransferase 8)
- LY96 (lymphocyte antigen 96)
- CAMP (cathelicidin antimicrobial peptide)
- TJP1 (tight junction protein 1)
- TIMP1 (TIMP metallopeptidase inhibitor 1)
- CD209 (CD209 molecule)
- PEG3 (paternally expressed 3)
- RAMP2 (receptor activity modifying protein 2)
- PLAGL1 (PLAG1 like zinc finger 1)
- LNPEP (leucyl and cystinyl aminopeptidase)
- CRHR1 (corticotropin releasing hormone receptor 1)
- NDUFS7 (NADH:ubiquinone oxidoreductase core subunit S7)
- HBB (hemoglobin subunit beta)
- RAB3D (RAB3D, member RAS oncogene family)
- NOS2 (nitric oxide synthase 2)
- MMP1 (matrix metallopeptidase 1)
- NRP2 (neuropilin 2)
- CD79A (CD79a molecule)
- WDFY2 (WD repeat and FYVE domain containing 2)
- HES2 (hes family bHLH transcription factor 2)
- MYRF (myelin regulatory factor)
- CD68 (CD68 molecule)
- IL33R (interleukin 33 receptor)
- CSH1 (chorionic somatomammotropin hormone 1)
- EDN2 (endothelin 2)
- ANXA2 (annexin A2)
- TLR9 (toll like receptor 9)
- CSH2 (chorionic somatomammotropin hormone 2)
- SGCE (sarcoglycan epsilon)
- SPI1 (Spi-1 proto-oncogene)
- CNP (2',3'-cyclic nucleotide 3' phosphodiesterase)
- PEG10 (paternally expressed 10)
- PRDM2 (PR/SET domain 2)
- MAD2L2 (mitotic arrest deficient 2 like 2)
- CRHR2 (corticotropin releasing hormone receptor 2)
- GPC3 (glypican 3)
- H2BC26 (H2B clustered histone 26)
- HEXD (hexosaminidase D)
- H2BC18 (H2B clustered histone 18)
- H2BC1 (H2B clustered histone 1)
- H2BC5 (H2B clustered histone 5)
- H2BC9 (H2B clustered histone 9)
- FMN1 (formin 1)
- SOD2 (superoxide dismutase 2)
- LXN (latexin)
- CD163 (CD163 molecule)

Set: chorioamnionitis
A placenta disease that is an inflammation of the fetal membranes (amnion and chorion) due to a bacterial infection. (Human Disease Ontology, DOID_0050697)
